Organism: Homo sapiens
Source: DISEASES (Jensen lab), experiments channel; confidence from 1 to 5

Genes annotated directly: confidence 1, TIGA (6):
EAF1, ARHGAP15, HACL1, COLQ, NALF1, METTL6

Term: diverticulitis
An intestinal disease characterized by the formation and inflammation of diverticula within the bowel wall.
Identifier: DOID:7475
Synonyms: diverticulitides
Parent terms: is a gastroenteritis; is a intestinal disease; is a Intraabdominal Infections
